Organism: Mus musculus
Source: Alliance of Genome Resources curated wild-type expression
Aspect: anatomical structure

Genes expressed here (6):
- Bmp2 (bone morphogenetic protein 2): (TS20, RNA in situ) PMID:11512673
- Bmp4 (bone morphogenetic protein 4): (TS20, RNA in situ) PMID:11512673
- Csrp2 (cysteine and glycine-rich protein 2): (TS20, RNA in situ) PMID:11748300
- Dchs1 (dachsous cadherin related 1): (TS20, immunohistochemistry) PMID:26258302
- Msx2 (msh homeobox 2): (TS20, RNA in situ) PMID:11512673
- Zfpm1 (zinc finger protein, multitype 1): (TS20, RNA in situ) PMID:14614148

Structure: atrioventricular valve primordium
Identifier: EMAPA:36708
Parent terms: is a heart valve primordium
